embryonic heart tube elongation
Canis lupus familiaris, Gene Ontology annotations

The developmental growth that results in the increase in length of the embryonic heart tube. The embryonic heart tube is an epithelial tube that will give rise to the mature heart.

Identifier: GO:0036306
Parent terms: is a animal gross anatomical part developmental process; part of embryonic heart tube development
Aspect: biological process
Evidence codes: IEA electronic annotation

Genes annotated directly (1):
- TBX20 (T-box transcription factor 20): involved in, IEA
